Malignant neoplasm of breast
Homo sapiens, DisGeNET, curated associations

UMLS: C0006142
Class: Neoplastic Process

Associated genes (1074):
BARD1, BRCA1, BRCA2, ESR1, PIK3CA, TP53, CAV1, CDH1, ERBB2, PTEN, CHEK2, PALB2, BRIP1, AKT1, ATM, EP300, FGFR2, KRAS, RAD54L, PARP1, AKT2, AR, CASP8, CDKN1B, NQO1,
ESR2, FGF3, FGFR1, FLT1, FN1, GATA3, FOXA1, HRAS, IGF1, MDM2, MMP1, NOS2, NOTCH1, ROR1, PHB1, PTHLH, RAD51, RB1, STAT1, TBX3, NCOA3, BAP1, PPM1D, FBXW7, NOTCH2,
RB1CC1, GPNMB, FGF4, IFNB1, PDPK1, PLA2G4A, NCOR1, ZNF366, ADAR, MYH9, SREBF2, ICAM5, APC2, GRIK2, NRCAM, STARD8, CDKN2A, COL7A1, ERBB4, MSH6, HADHB, LSP1, MDM4, ABCC1, NBN,
RAD51B, ZNF432, HOXB13, ZNF365, TOX3, ARID1B, FTO, NOP9, LGR6, STXBP4, OLA1, ZMIZ1, NR2F6, NAT2, ABL1, ADAM10, JAG1, AHR, APRT, AREG, BAG1, BAX, CCND1, BCL2, BMP2,
BMP4, BRAF, CAT, CCNE1, CHEK1, COMT, CLDN4, CSF1, CSF1R, CSF2, CSF3, CST6, CTNNB1, CYP1A1, CYP1B1, CYP2D6, CYP3A4, CYP17A1, CYP19A1, CYP24A1, DNMT1, DNMT3A, DNMT3B, E2F1, EDNRA,
EGF, EGFR, EPHB4, ERBB3, ESRRA, ETV4, EZH2, F3, FASN, FOXM1, FOS, MTOR, GJA1, GLI1, GPER1, GPX1, GRB7, GSN, GSTP1, H2AX, NRG1, HIC1, HIF1A, HMOX1, HRG,
HSP90AA1, IFNG, IGF1R, IGFBP5, IGFBP7, IL1B, IL6, CXCL8, IL10, IDO1, JUN, KDR, KRT5, STMN1, LEP, LEPR, LOXL2, MAP3K1, MKI67, MMP2, MMP3, MMP9, MMP14, MRE11, MST1,
MTHFR, MTR, NHS, NOS3, NOTCH3, NOTCH4, YBX1, PAEP, SERPINB2, PAK1, PGR, ABCB1, SERPINB5, PIK3CB, PIN1, PRKAA1, PRKAA2, MAP2K7, KLK10, PTGS2, RAD51C, RAF1, RARA, RARB, RECQL,
CXCL12, SFRP1, SLC2A1, SLC5A5, SNAI2, SNAI1, SNCG, SOD2, SPP1, SRC, STAT3, STAT5A, AURKA, SULT1A1, ZEB1, TERT, TFAP2A, TFRC, TGM2, THBS1, TNF, TOP2A, TP53BP1, TP73, TYMS,
VDR, VEGFC, VIM, WT1, XBP1, XRCC2, XRCC3, CXCR4, ADAM12, ARID1A, BCAR3, NCOA1, TNFSF10, INPP4B, CLDN1, ABCG2, BCAR1, APOBEC3B, KEAP1, ZEB2, ABCB6, NDRG1, YAP1, AGR2, SORBS1,
HPSE, IL24, UBE2C, NISCH, DKK1, SIRT1, SLC39A6, PHGDH, PDCD4, SETD2, FOXP3, WWOX, MTDH, MALAT1, BCAR4, MIR10B, MIR126, MIR141, MIR145, MIR146A, MIR200B, MIR200C, MIR205, MIR206, MIR214,
MIR221, MIR222, MIR29A, ADRA1A, CUX1, DHFR, ETS2, KIT, NF1, RELA, SLC2A5, TEK, PER2, TUBB3, KCNIP3, WNK1, PPARGC1B, MIR342, DDX3X, EPOR, FLNA, GPI, HMMR, HES1, IKBKB,
KRT8, MIF, RPS6KA3, SFRP2, TXN, NRIP1, SLCO1B1, CADM1, RNF115, LEF1, EMSY, ANKRD30A, APOBEC3A, MIR152, MIR429, ALK, CD40, CDH5, ATF2, FABP4, PIM1, PLXNB1, PER3, RASAL2, FST,
LAMTOR5, MIR127, BIRC5, CXCR5, C1QBP, CD74, CFL1, CPT1A, ENO1, KCNH1, KRT14, KRT18, MME, NF2, SLC67A1, PER1, PTGS1, RBM3, MAP2K4, TOP1, TIMELESS, PRC1, DLEC1, NET1, NCOA2,
SGK3, DLL4, KDM3A, H19, MIR132, MIR301A, MIR489, ATP2A3, BCL2A1, DDIT3, FGF10, FHL2, FOLR2, GPX4, HOXB9, HP, MFGE8, NEDD4, PFKFB4, RPS6KB2, CCL20, NR2F1, WNT10B, TFPI2, STC2,
SLC16A3, JMJD6, SULF2, RAPH1, ABRAXAS1, MIR10A, OCLN, ACHE, BCHE, CDKN2C, CSNK1D, DPYD, ECT2, EIF4A2, ELK3, FLNB, GAB1, GPX2, GZMB, LDHB, LHCGR, MSI1, MYOD1, PLD2, PLS3,
PTPRC, RPS6, SHMT1, DEK, KMT2D, PDLIM7, THEMIS2, ADAMTS1, H6PD, CLCA2, TACC2, PRDX5, PBRM1, ARRDC3, FKBPL, CLSPN, FOXQ1, NORAD, ABCA4, ACVR1, APCS, BIRC2, BMPR2, CBFB, CDA,
CDC27, CENPF, CNR2, DSC3, LPAR1, EFNA1, ERCC6, FBL, MECOM, FABP7, GABRP, GPC1, HDLBP, HHEX, MAL, MAOA, CXCL9, NFKBIA, NQO2, OCA2, SERPINE2, RARG, ROBO1, RRAD, CLIP1,
SFRP5, SLC35A2, XDH, CUL5, EXO1, AKAP12, HDAC4, AKAP9, TENM1, TNIP1, ARFGEF2, SLCO2B1, EPB41L3, TRIM29, ANGPTL4, HDAC7, BCL11A, NAA25, MED28, ADAM33, SRARP, TMPRSS6, AFP, AMFR, ARF1,
ARHGDIA, BGN, BTK, CASP7, CDH2, DDX10, DES, EDNRB, ENPEP, EREG, FAAH, EFEMP1, FUS, UTS2R, HSD11B1, IRF8, IFNA2, LLGL2, MAGEA4, MEIS1, MMP10, NUP98, PCDH8, RGS2, RPS4X,
SRSF1, SLC2A2, TCP1, TP53BP2, NSD2, DAP3, NUP214, MFAP5, H4C1, EIF2S2, MTMR3, MAP3K13, REPS2, TCL1B, PDCD6, SEMA3A, PPM1E, DIP2C, NCOA6, CIC, PLCB1, ABCB10, ZFYVE26, CHD5, FBXO8,
DLL1, KLK15, GSDMB, ARAP3, MICAL1, EHMT1, LIMD2, ATG10, ACCS, CTU1, FOXP4, FGD5, ZNF404, GEN1, MIR101-2, MIR24-2, ACADM, AQP8, ASL, BMP1, CCNH, CFL2, COL11A1, CRHR1, DIO3,
DMD, DVL3, ERCC3, GRIK3, CXCL3, HLCS, HNRNPK, HNRNPL, HOXA4, HSPA1B, IBSP, JAG2, KCNA5, LIPE, MAGEA1, MT3, NDUFS3, NMBR, PDGFA, PDZK1, CFP, POU2F1, PPA1, PRODH, PRPS1,
PTPN14, PTPRD, RAC2, RPS9, RXRB, SCP2, SIM1, SLAMF1, SLC6A3, TBXAS1, UMPS, VEGFB, VWF, WARS1, H2BC4, SYNJ2, PRP4K, HERC2, SLC6A5, SLC28A1, TP53I3, SPAG6, ARHGAP11A, ZC3H11A, SRGAP3,
G3BP2, MED12, AKAP8, UBD, LBX1, MAGED2, DEPP1, BTN3A2, DOP1A, MCF2L2, SIK3, COTL1, HEY2, MACF1, KAT6B, NIPBL, APPL1, HEYL, TAS2R13, MAGEC2, MRPS23, TREM1, RMND1, ELP3, RPRD1A,
P3H2, DHX32, TRERF1, GKN1, GALNT16, EPG5, RIC8A, BCORL1, SMC6, MANEA, SUV39H2, ZNF668, ZNF436, PRRT1, SLC2A10, CLPTM1L, RSPO3, RCCD1, HELQ, LRRC3B, FLACC1, AHSA2P, SPATA18, ADHFE1, TICAM1,
ZNF569, B3GALNT2, TEKT4, SUSD3, GPC2, NSMCE2, SLC10A6, CEP85L, MIR31HG, MNX1-AS1, ABCA3, ACO2, ACTA2, ACY1, ALDOA, ANK1, ANK2, NUDT2, APOC4, SHROOM2, ARAF, ATP6V0B, ATP7B, AVPR2, C1QB,
ZNHIT2, CD2, LRBA, CDH10, CDS1, CHRND, CLCN1, CLIC1, CNGA2, COL19A1, CRX, CRYAA, CST4, DGKG, DBN1, DNAH9, DNASE1L3, DPAGT1, EEF1B2, EEF2, EIF5, CELA1, FKTN, G6PC1, GABRA4,
GDF10, GNAI2, GOLGB1, NPBWR1, GRIN2D, GRM6, CXCL2, GTF2A1, GUCY1A2, GUCY2F, H1-2, HK3, HOXA3, HOXD11, SP110, IGBP1, ITGA9, EIF6, KCNJ1, KCNJ15, KPNA5, KTN1, LAMA2, LGALS2, LLGL1,
PRICKLE3, MAN2C1, MIA2, AFF1, MYH1, PPP1R12B, NDUFA2, NDUFA3, NDUFA8, NFYC, PDE2A, ATP8B1, PHKB, PLOD1, PNLIPRP1, POLH, POLR2F, PPP1R3A, PRRG1, NECTIN2, RANBP1, RAP1GAP, RASGRF2, RFC4, RFX2,
RHD, RPL23A, RPL31, RPLP2, RPS7, RPS8, SCNN1B, SKIC2, SLC8A3, SLC9A2, SMARCD1, SORL1, SPAST, SPTAN1, STAT4, STX5, SURF1, VPS72, TECTA, TESK1, THBS3, TLE3, TLL1, TSPAN4, TNS1,
TPM4, TPTE, TRPC4, TTC3, UPK1B, ZNF22, ZNF75A, PRRC2A, HSD17B8, CUBN, FXR1, DYSF, EOMES, ELP1, DGKE, DDO, APOL1, THOC5, SSNA1, DDX18, TAX1BP1, AP1M1, KALRN, ARTN, SLC7A7,
MAP3K6, INA, RRP9, LRRFIP1, MED14, OTOF, ARHGAP29, AKAP6, PPM1F, ZNF646, ACAP1, MRPL19, CTIF, LRRC37A, RCE1, TANK, SH2D3A, ARFRP1, FARP1, HNRNPR, PKDREJ, EIF3M, SPTLC1, ENTREP3, POP1,
TMED1, B4GAT1, CLASRP, ZNF277, WBP4, ABCB8, GALNT5, GPR45, NID2, FRMPD1, TRAPPC8, CCT5, KLHDC10, SPEN, TBC1D9B, COLGALT2, GGA3, ZCCHC14, RGL1, SYNE2, ASTN2, EHBP1, VPS39, SYNE1, UBR4,
HEY1, ZNF281, STX12, ZNF318, SIPA1L1, SETBP1, GGA1, TOR1AIP1, RIBC2, IL1RAPL2, ARFGAP3, CNNM4, DAZAP1, PABPC1, TRMT2A, CLUL1, CNTN6, GOLIM4, UTP20, CDH20, MRPS28, MRPL13, PURG, PIK3R4, SMARCAL1,
ITSN2, ARHGEF4, CUTC, MRPS7, TRAPPC12, CYB5R4, HSPA14, NME8, KRT76, HOOK1, NIP7, ANAPC5, EVL, PHF7, PPHLN1, CPSF3, PADI3, INPP5K, SIX4, SEMA5B, NLE1, SMOX, GNB1L, UGT1A9, ARHGEF38,
TMEM161A, OXSM, MAGOHB, ZDHHC4, RIF1, ZNF532, SBNO1, UQCC1, PACC1, TMEM39A, STRBP, MTMR8, KIF16B, N4BP2, ZFP64, NUP133, PCDHGB6, PCDHB15, MOSPD1, PANX2, FEM1C, CMC2, MRPS22, SLC17A6, MCOLN1,
ELAPOR1, LRRC7, PDZD4, ZSWIM5, MAGEE1, WFDC1, OSTC, TRMT11, ANKEF1, FAM217B, RUSF1, FNDC3B, PCDH20, MRPL9, FASTKD3, DYNC2H1, TXNDC15, LONRF3, ZBTB3, RUFY1, WDCP, PUS1, CFHR5, TSC22D4, OR12D3,
FCRL5, TCF7L1, DDX59, COG3, INHBE, TFAP2D, OBSCN, FSCB, ZNF644, NLRC5, ZNF541, SYT3, NOA1, HOOK3, LZTS2, L3MBTL3, KBTBD8, PLEKHA8, SLC67A2, TMEM25, TMTC4, H2BC12, MICALL1, MACIR, STPG1,
SPOCD1, SCARF2, LMF2, RASL10B, BOC, ALKBH8, SLC25A51, ATP6AP1L, LDHAL6B, TRMT10A, PIGS, ADAT3, SACK1F, SLC22A9, SORCS1, OSBPL11, FCRL3, AGAP2, SCGB3A2, DNAJC24, EFCAB13, MIMS1, NLRP8, WDR88, KLHDC7A,
C1orf87, TMEM125, FAM131A, METTL6, RTP1, DNAJC21, UBLCP1, CD109, MPLKIP, RALYL, OR1N1, ABHD12B, UNC45B, ANKRD29, DTX3L, TAFA4, VPS13B, MAMDC4, USP54, GPR180, DAW1, XIRP1, GIMAP1, ADAMTS19, DTX3,
NUDT17, ZNF25, ZNF438, SLC39A12, NSUN6, ADGRF4, KIF6, RNF182, PXDC1, BEND7, HEPACAM2, SNX32, MAP7D2, HEATR9, CATSPERE, ALS2CL, BOD1L1, PGBD3, JAKMIP3, OTOGL, EXOC3L1, CAVIN1, ANKRD34A, RNF149, H2AC21,
KRTAP20-1, KRTAP21-1, NLRP9, NLRP14, ZNF546, TRIML1, TREML1, KCNT2, CTU2, WDR53, SPATA21, MROH7, C5orf34, KRTAP10-8, LINC00671, C4orf50, GFRAL, PLEKHD1, HAPLN4, YY2, MIR345, LRRC37A2, KANSL1-AS1, ZNF667-AS1
